Organism: Homo sapiens
Source: Harmonizome dataset TargetScan Predicted Conserved microRNA Targets
Set type: microRNA
Association: target gene-microRNA associations predicted using conserved miRNA seed sequences
Measurement: association by computational motif search

Genes (274):
CREB3L1, EDEM3, NUDCD2, ATPAF1, LMX1A, SSTR2, OCIAD1, USP24, MPI, SLC16A2, CTTNBP2NL, TSLIG3A, SCARA5, VSTM2L, WFDC1, FBXL7, PARD3, GPIHBP1, PCYT1B, CXCR3, IRS2, SNX4, VEZF1, C8orf74, ADAMTS18,
STAT5A, DMBX1, PKIA, SELENOM, CLEC2L, PRKAB1, UNK, OPN4, NIT1, MCC, RIPOR1, RNF103-CHMP3, ZSCAN20, SEMA4C, CHMP3, PGCKA1, PIK3IP1, MAP3K3, TMEM8B, RORC, CCDC6, GLIS2, GPT2, ARRDC2, EIF3J,
NOS1, FGF14, KCNIP4, PDIK1L, RIIAD1, SPTBN2, MATN1, RHO, SETD1A, HDAC4, TMUB2, THRA, MIER1, CNNM1, GPRIN1, RAB2A, SMAD7, CADM3, CNOT6L, GNAT1, CNIH2, CCDC184, RUSC2, CD74, UBR1,
RABEP2, CSNK1G1, AKR1E2, STRN, LSM12, SEZ6L, RASSF5, GRIA4, TTC7A, RNF41, DGKG, RNF8, ERLIN1, RCN3, CDC42SE1, CCND3, SYNGAP1, CCDC8, TMEM245, MAP2K4, STRN3, P2RY6, NCALD, RSPO4, WDR55,
MEIS1, CNN3, MRTFB, GABRB3, CCAR2, RELT, PITPNM3, FOLR2, CAPN5, CHI3L1, KIAA1549L, GPI, RRAGB, KCNJ11, TCAF1, BRWD3, CERS6, MXRA7, ANKRD52, MTX3, NID1, IRS1, VPS52, DLGAP2, CCDC71L,
GALNT1, RAB6B, PPFIBP2, ARHGAP31, PRPF40A, KDM5B, SMARCC2, TET3, EPHA6, HAUS5, HNRNPU, CHD9, DNAJB2, RIMKLA, SPINK5, TMEM231, TEX261, CAMSAP3, ZC3H12C, TAB3, PDSS2, MEIS2, ATG14, HNRNPUL2, MMP24,
RAB8A, TLK2, BSN, KCMF1, CNOT2, CUX1, TLCD5, HCN4, UBE2R2, GSK3B, ZKSCAN5, TTBK1, GRIP2, FOXO3, RSPO2, KIF5A, VCL, PODXL, CACNB3, KRAS, TMEM43, CABP7, KLHDC8B, LTBR, SH3BGRL2,
CLIP2, NTRK1, KDM7A, DHX40, RAB5B, PELI3, SFXN5, NFE2L1, MTDH, MINAR1, ST3GAL1, ETNK1, SNX27, NFIX, TBC1D4, RBM14, CHRD, PCBP4, ARHGEF40, BARX2, HYPK, CRACD, XKR6, FOXK2, TMOD2,
PCDH10, SYT7, COG5, IGF2BP2, FADS1, SFXN1, B3GALNT2, ZDHHC1, RALGAPA2, ADIPOR2, SLC10A7, ALX4, NUP210, PLEKHA6, NFASC, CBX7, RNF44, SLC37A3, MED29, FAM13A, HTRA3, BAALC, FGF11, STK38, RBSN,
CLCN5, ERLIN2, FOXP1, SCRN1, IGDCC3, DCAF11, PLEKHA8, NMT2, ELAVL1, ARL8A, NEK9, GADD45G, LEP, PPP1R15B, CBX5, SETD7, PURB, POLI, ZFP91, CADM2, KLHDC10, DVL3, PITPNA, NALF2, UTP25,
LSM8, ELAVL3, IGF2BP1, ABLIM1, SH3PXD2A, RBMS1, BAZ2A, TRPS1, BTRC, ZNF609, PODNL1, LSAMP, SLC38A12, PACSIN1, SGCD, E2F2, ADCY1, PCGF3, DSTYK, IGF1R, NTN1, HIC2, GRIK3, CHST3

Gene list: hsa-miR-4663
Link: http://www.targetscan.org/cgi-bin/targetscan/vert_70/targetscan.cgi?mirg=hsa-miR-4663
